cis-trans isomerase activity
Xenopus tropicalis, Gene Ontology annotations

Catalysis of a reaction that interconverts cis and trans isomers. Atoms or groups are termed cis or trans to one another when they lie respectively on the same or on opposite sides of a reference plane identifiable as common among stereoisomers.

Identifier: GO:0016859
Parent terms: is a isomerase activity
Child terms with annotated genes: peptidyl-prolyl cis-trans isomerase activity (37); maleylacetoacetate isomerase activity (1); retinol isomerase activity (2)
Aspect: molecular function
Evidence codes: ISS sequence or structural similarity

Genes annotated directly (1):
- degs1 (delta(4)-desaturase, sphingolipid 1): enables, ISS

Further genes annotated to more specific terms (39):
ptpa, LOC100496569, fkbp14, fkbp1a, fkbp10, rpe65, ppwd1, fkbp7, ppih, pin1, ppil6, ppib, fkbp15, fkbp9, ppig, fkbp11, aip, fkbp1b, fkbp8, fkbp4, ppil1, ppid, cwc27, fkbp6, nktr,
pin4, ppia, ppil2, fkbp3, LOC100492768, gstz1, fkbp2, ppil4, ppic, aipl1, ppie, ppil3, LOC100488106, ppif
